# cellular response to cocaine

Organism: Bos taurus
Source: Gene Ontology annotations
Aspect: biological process
Evidence codes: IEA electronic annotation

Any process that results in a change in state or activity of a cell (in terms of movement, secretion, enzyme production, gene expression, etc.) as a result of a cocaine stimulus. Cocaine is a crystalline alkaloid obtained from the leaves of the coca plant.

Genes annotated directly (3):
- SLC1A1 (solute carrier family 1 member 1): involved in, IEA
- SLC1A3 (solute carrier family 1 member 3): involved in, IEA
- TGM2 (transglutaminase 2): involved in, IEA

Identifier: GO:0071314
Parent terms: is a response to cocaine; is a cellular response to alkaloid; is a cellular response to oxygen-containing compound
